SNORD45C (Homo sapiens): relations recorded in curated interaction databases

SNORD45C interacts with RNA18S5 (IntAct) [PMID 27184079].